# SMN complex

Organism: Candidozyma auris
Source: Gene Ontology annotations
Aspect: cellular component
Evidence codes: IEA electronic annotation

A protein complex that contains the survival motor neuron (SMN) protein and at least eight additional integral components, including the Gemin2-8 and Unrip proteins; the complex is found in the cytoplasm and in nuclear Gems, and is involved in spliceosomal snRNP assembly in the cytoplasm and in pre-mRNA splicing in the nucleus.

Genes annotated directly (1):
- B9J08_005399: part of, IEA

Identifier: GO:0032797
Synonyms: SMN core complex; survival motor neuron complex
Parent terms: is a Sm-like protein family complex; part of SMN-Sm protein complex
